Organism: Arabidopsis thaliana
Source: Gene Ontology annotations
Aspect: biological process
Evidence codes: IMP mutant phenotype

Genes annotated directly (1):
- LST8-1 (Transducin/WD40 repeat-like superfamily protein): acts upstream of or within, IMP PMID:22307851

GO term: regulation of inositol biosynthetic process
Any process that modulates the frequency, rate or extent of inositol biosynthetic process.
Identifier: GO:1900088
Synonyms: regulation of inositol anabolism; regulation of inositol biosynthesis; regulation of inositol formation; regulation of inositol synthesis; regulation of vitamin Bh biosynthesis; regulation of vitamin Bh biosynthetic process
Parent terms: is a regulation of alcohol biosynthetic process
Regulates: regulates inositol biosynthetic process
